Gene list: hsa-miR-4755-3p
Species: Homo sapiens
Database: Harmonizome dataset TargetScan Predicted Nonconserved microRNA Targets
Link: http://www.targetscan.org/cgi-bin/targetscan/vert_70/targetscan.cgi?mirg=hsa-miR-4755-3p
Set type: microRNA
Association: target gene-microRNA associations predicted using nonconserved miRNA seed sequences
Measurement: association by computational motif search

Genes (768):
ADAMTS9, TBXAS1, C8orf33, MRC1, TMEM132E-DT, MZT1, CACNA2D4, TOR1AIP2, GCM1, KYAT3, NDE1, FUT1, ACVRL1, IFITM10, CWF19L1, TSHR, COL25A1, GDPD4, PUS7L, RTL8A, PLXNA1, RILPL2, TRIM35, ZNF407, DPH5,
CFAP97, NFYA, CAPN12, RCHY1, LIM2, CT55, SLC40A1, ARSG, REEP4, IL21R, DUS2, SEMA3C, CCR8, H2AZ2, CIBAR2, UBE4A, KCNE1, ARHGAP42, ITPRID1, OLR1, GAR1, CFAP90, ZEB1, TRIM71, IQSEC1,
ENKUR, ZNF10, DRICH1, CDKN2A, PCED1A, MPPED2, CHI3L1, CNGB3, DIS3L2, NHS, APOL1, ARHGAP4, TECPR2, TTC19, LRATD2, GPR15LG, CIDEC, PTPN2, FHAD1, MICAL1, JAML, KRT2, ABCB5, COPA, CARD14,
GFRA4, GORASP1, PPIL1, CT45A5, PODNL1, TUBGCP5, CFLAR, ABHD14A, MFAP5, CYREN, ADAMTS15, XRCC3, ZBTB9, STOML1, CRCP, PLA2G15, PFDN1, BCKDK, DAND5, SNU13, ECHDC3, OBSCN, FHIP2B, SNX30, ACACB,
TULP3, ARMH1, NIPA1, GPX3, NIT1, WSB1, RPRM, JPH2, SPTBN1, CCR4, CHEK1, CD300C, SIGLEC5, PPME1, PTCHD1, SLC36A1, KNCN, RGS12, CACNA1D, ERCC4, RBM3, AGT, SERINC1, TMEM177, GFI1B,
ALPK3, NPRL3, IL17RA, RECQL5, HEMK2, EHMT1, PIGL, BIN3, RHOB, CCDC134, DUSP8, TIMM29, VCL, CDAN1, CELF3, COL9A2, KLF10, NXPH1, SLC22A11, TRAPPC3, ADGRL3, ERAL1, DERL3, PLEKHM2, MS4A6A,
PHF19, PKP3, LRRC61, IRF5, ARID5A, CCR6, ZNF154, ZSCAN30, ABCB9, GJA5, NSMF, AJUBA, PLB1, CYB5R3, DTNA, ARSK, GATC, NOS2, FAM227A, SIN3A, TAB1, POFUT1, PTPRU, GOLT1B, IGDCC4,
TPSD1, TMEM100, ALDH4A1, MARCHF8, IL34, THPO, FBXL9P, ALPG, ARL1, USP2, ZNF276, PHETA1, PCSK9, C3orf62, ALOX5, KCND1, CRHR2, MTRNR2L4, TEAD3, SLC18A2, NEDD9, NCAPD3, CAMKK1, GSDMD, STPG1,
TET2, STK32C, PROM2, RAB31, TPRG1L, ANKRD29, PIP4K2C, ZNF22-AS1, SYT2, NT5C1B, POLR1G, EXOG, PPP6R2, VRTN, SZT2, MAVS, MRI1, ATP6V1C1, HK1, CBS, MMP19, MGAT5B, PNPLA2, MXD4, KLF17,
PRRG1, MAP3K20, PABPN1L, LYSMD4, AMER1, SLU7, AIFM2, KLHDC4, F2RL2, HERPUD2, MCOLN2, CSNK1G1, TNKS, GPX8, PDZD4, C19orf38, IBA57, SORBS3, PTAFR, DIP2A, IL1R1, ZFYVE27, ZFP41, AQP2, ELAC2,
CCDC3, CHMP7, TRAPPC14, ARHGAP31, ZMIZ2, ZNF48, MOB3C, TXNRD1, SH3BP5L, BCAP31, PEF1, ANXA5, SAMD8, SULT1C2, MVB12B, PPL, MARCHF4, CARINH, MEGF11, ARHGEF12, RAB17, NOTCH2, KRIT1, CAB39L, TIRAP,
MYO15A, HTRA4, KIRREL3, SMARCAD1, TSR3, ANPEP, DFFA, CCNL2, RAB20, STAC2, SLC25A45, AHCYL2, MOB4, FOXO1, CYP2S1, TMEM201, NUCB1, ADCY7, KCNA6, BCL2L2, CABP7, ZFHX2, CBFA2T3, TWF2, MMP2,
MPPED1, TBC1D20, HSPE1-MOB4, AK9, RUBCN, ITPK1, SLC19A4P, ZNF865, PRMT2, OVOL1, SLC27A4, PACSIN1, ZNF282, SLC35E2A, TMEM105, C1orf226, CDK10, NAP1L4, DMTN, ABCA2, SURF4, PSKH1, CDK2AP2, ZNF664-RFLNA, PARP3,
SLC35E2B, HS6ST1, NTSR1, LRAT, PPARD, RELL1, RFLNA, STX18, C15orf40, RMND5B, TLCD5, ATP1B4, ASPH, ACP7, TJAP1, PLEKHJ1, RALA, CASC3, CHRNA5, MLLT1, RITA1, REG4, EDN1, LIN54, GABRA3,
PTK2B, ADARB1, KAT5, G2E3, TMOD1, DNAJC19, SCN2B, GRIA1, KNL1, CCDC149, LYVE1, LPCAT1, PALD1, ZNF747, C1orf115, NGFR, DTX4, PCSK2, KIAA1328, MPIG6B, ADGRB1, GBX2, CYP4F11, MRPL42, STPG4,
LRTM2, ZNF668, KCTD17, DBN1, TMEM160, TERF2, CCDC74B, SCN5A, NAT16, GGH, SEC14L4, RFNG, KCNK13, ZBTB3, HHIPL1, GNAI3, PIAS4, RAB36, RRH, FBXO44, ETS2, UFSP1, IL16, MISO1, IP6K1,
BSDC1, GFER, SLC25A13, MAGEB4, CCDC74A, LTK, CARHSP1, FLNC, DCTN5, RUSF1, HIF3A, MEGF9, METTL4, RPS27L, DDX6, PLGLB2, PLGLB1, CA13, RTL8B, RS1, COLGALT2, ZNF714, PDE7B, GPR12, SDC3,
MYO18A, CHRNA7, CYP4V2, PSMB2, SYS1, COLGALT1, PPP2R5A, STARD9, PYGB, ARL17A, HCCS, ST3GAL2, NHLRC4, SUMF2, CEP170B, MCPH1, POGLUT1, SETDB2, NFKBIZ, IL6R, STN1, TLR5, UBAC2, ZIC4, EMCN,
AEN, MASP1, ZNF253, PLA2G2D, KCTD15, PGAM5, UBALD2, PSD4, ATP6V0E2, PEBP1, AFMID, SHB, R3HDML, NFIA, JADE1, DNAJC5, GTF2IRD2, GTF2E1, DMBX1, ANO6, TACR1, NIBAN2, MGLL, OSGIN2, PRRT2,
PKMYT1, RASAL1, YPEL1, FRG2, PGP, ABR, ADCYAP1R1, TMEM229B, NME6, TEX261, TMPRSS11BNL, FPGT, RBM48, F11R, SNX9, GPR4, ZNF286A, UGDH, GPD1, KCNK6, FAM193A, VAX1, SKAP2, ZNF286B, DDX39A,
KCNK4, MKRN2, SELENOH, ZNF785, AMOTL2, POLR3B, SPOP, TRIM55, EPHB3, DRD2, PLPBP, POLE3, HS6ST3, CYP2B6, PDCL, ACKR2, SUSD1, GPHA2, HP1BP3, SKA1, REEP5, AHCY, SPECC1L, ANXA2, SLC36A2,
CLCC1, CPSF7, EFCAB5, GP2, NLRP12, GCLM, TACR2, CLEC17A, PAQR7, LCK, ZNF329, ABT1, PIK3CD, CFAP74, CD22, LSM14B, FZD1, LCE5A, ZKSCAN5, TAS2R3, HSPB8, RPL13, TLR7, ZNF394, KRABD2,
KRT13, PTPRF, ATXN10, POFUT2, PIK3CG, SVEP1, RSBN1, SNHG28, RHOF, CCDC88C, CLDN19, NECTIN4, COA7, SMARCC2, MUC21, PRPF40A, MYORG, IRAK2, PDPN, KLB, MDM4, ETFBKMT, LLPH, BCR, GPT2,
SHANK3, USP28, TENT5A, VPS13B, NIPAL4, ABHD11, MED15, RHPN2, ACTMAP, DNPEP, PCM1, FKBP15, XDH, PAQR5, PNO1, GPR85, GSTZ1, PPM1E, SLC7A7, GOLGA6L6, PDHA1, GLYCTK, ECM1, CYP51A1, CEP250,
TCP10L, PLLP, CKLF, GAB3, SLA2, FOXM1, MAPKAPK3, GATA2, LSMEM2, ABHD14B, CFAP300, L3MBTL2, ZNF473, RMND1, LINC02908, MIOX, AHR, PEX3, GLB1L, LILRA6, MICB, HNRNPUL1, IMPA1, JAM3, PLPPR2,
CD74, SH3RF3, PIGO, CHRNB4, RETREG2, EIF1AD, KCTD5, SLC30A8, FIGN, NCAM1, FANCD2, ALDH8A1, COQ10A, MUM1, GIMAP1, KRT76, PRSS23, TRIB2, GDF6, GCDH, DHH, TMEM139, PRIM2, ARG2, HM13,
COQ8B, HID1, ITPRIP, POU2AF1, MYL4, TRIM14, TCTN2, CHD3, SLCO4C1, FRG2C, FREM2, UBE2H, TRMT44, H6PD, PTPDC1, CAVIN1, ELP3, PLA2G2F, FUT2, CTSS, SLC4A1, U2SURP, SCUBE3, PNRC1, RRP8,
TAPT1, SIRPB2, MAPK15, PHF23, ZBED8L, ZNF70, ASL, EGF, FXYD5, PCBD2, C1QTNF6, PLEKHG4, TMEM38A, MIP, ZNF850, ZNF589, COL26A1, DNAJC22, UAP1L1, POLR2E, RBM34, GOLGA6L1, UBR2, PTPN7, CNPY3,
PNMA8B, NLRC3, NR0B2, GTF2A2, MRPL34, DRC8, FMNL1, NECAB3, POLR2F, FLCN, IDH1, DDX51, ANKRD45, FGFR2, NADK2, ERCC2, HAP1, TRMT10B, ERBB3, TMEM14EP, FAM184B, COL5A1, NCAPH, DRC7, FKBP14,
SPTLC1, SFXN5, SIRT3, JPT2, TTC39C, FDXACB1, FKBP5, PLXNB1, MPEG1, NFKBIA, KPNA6, SLC35E4, CANT1, SDHAF2, SCN9A, VSTM4, OSBP2, FAAP24, MIMS1, SRXN1, GATD1, CEP126, LINC01205, SIT1, CIMIP2C,
EZH1, SLC4A5, LSM11, PHPT1, SMYD4, ZNF772, DAPK2, CHRAC1, TNFSF14, RAB37, CLEC5A, STK10, POLR1A, PPFIBP1, PDE7A, DIO3, GLB1L3, TRAF1
